Organism: Homo sapiens
Source: Alliance of Genome Resources disease annotations
Evidence codes: IAGP association of genotype and phenotype

Associated genes (1):
- ZNF808 (zinc finger protein 808): implicated, IAGP

Further genes annotated to more specific terms (3):
- GATA6 (GATA binding protein 6)
- PDX1
- PTF1A (pancreas associated transcription factor 1a)

Disease: pancreatic agenesis
A pancreas disease that is characterized by the failure of the pancreas to develop prior to birth.
Identifier: DOID:0050877
Synonyms: congenital pancreatic agenesis; congenital pancreatic hypoplasia; PAGEN; pancreatic hypoplasia
Parent terms: is a pancreas disease
Child terms with annotated genes: pancreatic agenesis 2 (1); pancreatic agenesis 1 (1); pancreatic hypoplasia-diabetes-congenital heart disease syndrome (1)
